microRNA set: ARMCX3-AS1
Species: Homo sapiens
Database: miEAA, NPInter mature

microRNAs (4):
hsa-miR-3184-3p, hsa-miR-296-3p, hsa-miR-423-5p, hsa-miR-328-3p
